peptide-N4-(N-acetyl-beta-glucosaminyl)asparagine amidase activity
Arabidopsis thaliana, Gene Ontology annotations

Catalysis of the reaction: 4-N-(N-acetyl-D-glucosaminyl)-protein + H2O = N-acetyl-beta-D-glucosaminylamine + peptide L-aspartate. This reaction is the hydrolysis of an N4-(acetyl-beta-D-glucosaminyl)asparagine residue in which the N-acetyl-D-glucosamine residue may be further glycosylated, to yield a (substituted) N-acetyl-beta-D-glucosaminylamine and the peptide containing an aspartic residue.

Identifier: GO:0000224
Synonyms: PNGase
Parent terms: is a hydrolase activity, acting on carbon-nitrogen (but not peptide) bonds, in linear amides
Aspect: molecular function
Evidence codes: IBA biological aspect of ancestor; IDA direct assay; IEA electronic annotation; IGI genetic interaction

Genes annotated directly (1):
- PNG1 (peptide-N-glycanase 1): enables, IDA PMID:17666024; IGI with SGD:S000006017 PMID:17666024; IEA; IBA
